Disease: intermittent explosive disorder
Species: Rattus norvegicus
Database: Rat Genome Database disease ontology annotations
Description: An impulse control disorder that involves the episodic inability to control violent impulses with a disproportionate degree of aggressiveness.
Identifier: DOID:12401
Synonyms: explosive personality disorder
Parent terms: is a impulse control disorder
Evidence codes: ISO sequence orthology

Genes annotated directly (1):
- Comt (catechol-O-methyltransferase): sexual dimorphism, ISO PMID:11204347
